# Ceruletide

Organism: Homo sapiens
Source: Harmonizome dataset DrugBank Drug Targets
Set type: drug
Association: protein-drug associations by manual literature curation
Measurement: association by literature curation

A decapeptide comprising 5-oxoprolyl, glutamyl, aspartyl, O-sulfotyrosyl, threonyl, glycyl, tryptopyl, methionyl, aspartyl and phenylalaninamide residues in sequence. Found in the skins of certain Australian amphibians, it is an analogue of the gastrointestinal peptide hormone cholecystokinin and stimulates gastric, biliary, and pancreatic secretion. It is used in cases of paralysis of the intestine (paralytic ileus) and as a diagnostic aid in pancreatic malfunction. (Chemical Entities of Biological Interest Ontology, CHEBI_59219)

Genes (1):
CCKAR

Link: http://www.drugbank.ca/drugs/DB00403
